Genetic Predisposition to Disease
Homo sapiens, Harmonizome dataset CTD Gene-Disease Associations

Link: http://ctdbase.org/detail.go?type=disease&acc=MESH:D020022
Set type: disease
Association: gene-disease associations by manual literature curation
Measurement: association by literature curation

Genes (24):
ABAT, ALAD, ALDH2, RAD51, ADH1C, ADH1B, APEX1, KCNJ8, OGG1, GSTM1, EGF, ACE, TGFA, FCER1G, XRCC3, HLA-B, HLA-A, ABCB1, IL1B, IL10, ERCC1, ERCC4, ADORA1, ADORA2A
